GO Biological Process 2018
Organism: Saccharomyces cerevisiae
Source: YeastEnrichr
Each entry lists genes annotated to a Gene Ontology biological process.

## negative regulation of transposition (GO:0010529)
Genes: ELG1, RTT107, RTT109, RTT103, RTT105, MMS1, RTT101, FUS3

## positive regulation of intracellular protein transport (GO:0090316)
Genes: CLA4, SEC16, SKY1, SAR1, FUS3

## regulation of protein sumoylation (GO:0033233)
Genes: SPO16, ZIP1, SPO22, ZIP2, ESC2

## positive regulation of protein modification by small protein conjugation or removal (GO:1903322)
Genes: SPO16, ZIP1, SPO22, UFD2, PEX22, ZIP2, DUF1, ESC2

## negative regulation of glycogen metabolic process (GO:0070874)
Genes: PCL10, IGD1, PHO85, PCL8, PSK2, PSK1

## negative regulation of lipid biosynthetic process (GO:0051055)
Genes: CSR1, ORM2, SPO7, ORM1, YPK1, OPI1, NEM1

## nucleobase-containing compound biosynthetic process (GO:0034654)
Genes: CDD1, URH1, FCY1, URK1, AAH1, FUR1

## cellular response to reactive oxygen species (GO:0034614)
Genes: DDR2, RSC9, FLO1, MDL2, IRA2, HSP30, NCL1, TPS1

## metal ion homeostasis (GO:0055065)
Genes: FLC2, VHC1, MDM38, PHO80, PCA1, YLH47, FRE8

## regulation of antisense RNA transcription (GO:0060194)
Genes: ACE2, RCO1, ISW2, EAF3, SET2, GCR2

## maintenance of protein localization in organelle (GO:0072595)
Genes: SDS22, EMP65, WTM1, FAR1, GZF3

## DNA-templated transcriptional start site selection (GO:0001173)
Genes: SUA7, TAF14, HMO1, SSU72, REB1, TFG2, TFG1

## cellular amide catabolic process (GO:0043605)
Genes: DUR3, DAL82, DAL7, DUR1, DAL4, DAL3, DAL2

## allantoin metabolic process (GO:0000255)
Genes: DAL82, DAL7, DUR1, DAL4, DAL3, DAL2

## heterocycle catabolic process (GO:0046700)
Genes: DAL82, DAL7, DUR1, DAL4, DAL3, DAL2

## organic cyclic compound catabolic process (GO:1901361)
Genes: DAL82, DAL7, DUR1, DAL4, DAL3, DAL2, POT1, ARO80

## chromatin organization involved in negative regulation of transcription (GO:0097549)
Genes: POL2, DLS1, SGF29, DPB2, DPB3, DPB4, GIC1

## phosphatidylglycerol metabolic process (GO:0046471)
Genes: PGC1, TAZ1, CLD1, DDL1, AFT2, UPS2, UPS1, AFT1

## regulation of cell division (GO:0051302)
Genes: VRP1, DBF2, SLI15, IPL1, BUD14, KEL2, KEL1

## positive regulation of protein modification process (GO:0031401)
Genes: ASC1, MOB2, DPB11, STE5, ATG11, GLC7, MCX1, ESS1

## oligosaccharide metabolic process (GO:0009311)
Genes: IMA1, MAL12, IMA4, IMA5, IMA2, IMA3, AMS1, MAL32

## regulation of actin cytoskeleton reorganization (GO:2000249)
Genes: SSK2, PEA2, SSK1, BNR1, SPA2, BUD6, BNI1

## response to hexose (GO:0009746)
Genes: GSY1, SKS1, GSY2, YCK1, YCK2

## dicarboxylic acid catabolic process (GO:0043649)
Genes: AAT1, AAT2, GAD1, PCS60, BNA6

## receptor recycling (GO:0001881)
Genes: PEX4, PEX6, PEX1, PEX22, PEX15

## regulation of phosphatidylcholine biosynthetic process (GO:2001245)
Genes: CSR1, SEC14, PDR17, UPS2, UPS1

## negative regulation of nitrogen compound metabolic process (GO:0051172)
Genes: SEC14, ORM2, ORM1, YPK1, UPS2

## response to methylmercury (GO:0051597)
Genes: BOP3, UFO1, GRR1, HRT3, UCC1, FKH1, MSN2

## negative regulation of protein modification process (GO:0031400)
Genes: YIH1, IGO2, YPI1, CLB2, NCE102, IGO1

## positive regulation of cyclin-dependent protein kinase activity (GO:1904031)
Genes: CLB2, CTK2, CKS1, CCL1, LAM1, BUR2, SIP3, SSN8

## regulation of sulfur metabolic process (GO:0042762)
Genes: MET31, MET32, SAT4, MET28, SKP2

## carbohydrate derivative transport (GO:1901264)
Genes: FUN26, NRT1, THI7, PHO91, THI72, YMD8, GIT1

## mitochondrial tRNA modification (GO:0070900)
Genes: NFS1, TRM5, MSS1, QRI7, MTO1

## coenzyme transport (GO:0051182)
Genes: FEN2, FLC1, FLC2, SAM3, FLC3, LEU5, PET8, FLX1

## cellular lipid catabolic process (GO:0044242)
Genes: TES1, SPS19, PAH1, ATG15, PLC1

## endoplasmic reticulum to cytosol transport (GO:1903513)
Genes: DER1, YOS9, CDC48, HRD1, HRD3, SEC61, UFD1, NPL4

## spindle disassembly (GO:0051230)
Genes: KIP3, CDC14, CDC15, CDC48, IPL1, NPL4

## positive regulation of catabolic process (GO:0009896)
Genes: MAC1, RSP5, AMA1, RPT1, RPT2, CDC20

## positive regulation of protein metabolic process (GO:0051247)
Genes: MAC1, RSP5, AMA1, RPT1, RPT2, CDC20

## positive regulation of mitotic sister chromatid separation (GO:1901970)
Genes: APC4, CDH1, APC11, APC5, CDC20

